# long QT syndrome 14

Organism: Caenorhabditis elegans
Source: Alliance of Genome Resources disease annotations
Evidence codes: IEA electronic annotation

A long QT syndrome that has material basis in dominant inheritance of mutation in the CALM1 gene on chromosome 14q32.11.

Associated genes (1):
- cmd-1 (Calmodulin;EF-hand domain-containing protein): implicated via orthology, IEA based on CALM1 (Hsa)

Identifier: DOID:0110655
Synonyms: LQT14
Parent terms: is a autosomal dominant disease; is a long QT syndrome
